Organism: Mus musculus
Source: Gene Ontology annotations
Aspect: biological process
Evidence codes: IBA biological aspect of ancestor; IEA electronic annotation; IMP mutant phenotype; ISO sequence orthology; ISS sequence or structural similarity

Genes annotated directly (7):
- Lamp2 (lysosomal-associated membrane protein 2): acts upstream of or within, ISO
- Slc45a2 (solute carrier family 45, member 2): involved in, IMP (occurs in melanosome) PMID:35469906; ISS; IEA; ISO
- Cln3 (CLN3 lysosomal/endosomal transmembrane protein, battenin): involved in, ISS; IBA; IEA; ISO
- Slc7a11 (solute carrier family 7 (cationic amino acid transporter, y+ system), member 11): involved in, IMP PMID:40280132; IEA; ISO
- Lamp1 (lysosomal-associated membrane protein 1): acts upstream of or within, ISO
- Tmem175 (transmembrane protein 175): involved in, ISS; IEA; ISO
- Oca2 (oculocutaneous albinism II): involved in, ISS; IEA; ISO

GO term: lysosomal lumen pH elevation
Any process that increases the pH of the lysosomal lumen, corresponding to a decrease in hydrogen ion concentration.
Identifier: GO:0035752
Synonyms: lysosome pH elevation
Parent terms: is a intracellular pH elevation
